Organism: Xenopus tropicalis
Source: Gene Ontology annotations
Aspect: biological process
Evidence codes: IBA biological aspect of ancestor; IEA electronic annotation

Genes annotated directly (2):
- mapk8ip1 (mitogen-activated protein kinase 8 interacting protein 1): acts upstream of or within, IEA
- mapk8ip2 (mitogen-activated protein kinase 8 interacting protein 2): acts upstream of or within, IEA

Genes annotated directly: involved in, IBA (4):
- dusp19 (dual specificity phosphatase 19)
- igf1r (insulin like growth factor 1 receptor)
- mdfi (MyoD family inhibitor)
- mdfic (MyoD family inhibitor domain containing)

Further genes annotated to more specific terms (26):
- dusp10.2 (dual specificity phosphatase 10, gene 2)
- dusp10 (dual specificity phosphatase 10, gene 1)
- aida (axin interactor, dorsalization associated)
- sh3rf3 (SH3 domain containing ring finger 3)
- edar (ectodysplasin A receptor)
- wnt7a (Wnt family member 7A)
- gadd45a (growth arrest and DNA damage inducible alpha)
- wnt7c (wingless-type MMTV integration site family, member 7c)
- tnfrsf19 (tumor necrosis factor receptor superfamily member 19)
- taok1 (TAO kinase 1)
- ern1 (endoplasmic reticulum to nucleus signaling 1)
- tlr3 (toll like receptor 3)
- eda2r (ectodysplasin A2 receptor)
- klhl31 (kelch like family member 31)
- rassf2 (Ras association domain family member 2)
- taok2 (TAO kinase 2)
- wnt7b (Wnt family member 7B)
- gadd45g (growth arrest and DNA damage inducible gamma)
- sh3rf1 (SH3 domain containing ring finger 1)
- wnt11 (Wnt family member 11)
- tpd52l1 (tumor protein D52 like 1)
- sh3rf2 (SH3 domain containing ring finger 2)
- taok3 (TAO kinase 3)
- traf4 (TNF receptor associated factor 4)
- ern2 (endoplasmic reticulum to nucleus signaling 2)
- gadd45b (growth arrest and DNA damage inducible beta)

GO term: regulation of JNK cascade
Any process that modulates the frequency, rate or extent of signal transduction mediated by the JNK cascade.
Identifier: GO:0046328
Parent terms: is a regulation of MAPK cascade
Regulates: regulates JNK cascade
Child terms with annotated genes: negative regulation of JNK cascade (4); positive regulation of JNK cascade (22)
